Disease: nephronophthisis 19
Species: Danio rerio
Database: Alliance of Genome Resources disease annotations
Description: A nephronophthisis that has material basis in homozygous or compound heterozygous mutation in the DCDC2 gene on chromosome 6p22.
Identifier: DOID:0111126
Synonyms: NPHP19
Parent terms: is a nephronophthisis
Evidence codes: IEA electronic annotation

Associated genes (1):
- dcdc2b (doublecortin domain containing 2B): implicated via orthology, IEA based on DCDC2 (Hsa)
